Organism: Homo sapiens
Source: miEAA, HMDD precursor

microRNAs (10):
- hsa-mir-503
- hsa-mir-98
- hsa-mir-126
- hsa-mir-362
- hsa-mir-26b
- hsa-let-7c
- hsa-mir-21
- hsa-mir-208b
- hsa-mir-361
- hsa-mir-499a

microRNA set: Essential Hypertension
